GO term: alcohol dehydrogenase (NAD+) activity
Species: Danio rerio
Database: Gene Ontology annotations
Description: Catalysis of the reaction: an alcohol + NAD+ = an aldehyde or ketone + NADH + H+.
Identifier: GO:0004022
Synonyms: aldo-keto reductase (NAD) activity
Parent terms: is a alcohol dehydrogenase [NAD(P)+] activity
Child terms with annotated genes: L-iditol 2-dehydrogenase (NAD+) activity (1); all-trans-retinol dehydrogenase (NAD+) activity (2)
Aspect: molecular function
Evidence codes: IBA biological aspect of ancestor; IDA direct assay; IEA electronic annotation

Genes annotated directly (2):
- adh5l (alcohol dehydrogenase 5-like): enables, IBA; IEA
- adh8b (alcohol dehydrogenase 8b): enables, IDA PMID:15231826

Further genes annotated to more specific terms (3):
- sord (sorbitol dehydrogenase)
- sdr16c5a (short chain dehydrogenase/reductase family 16C, member 5a)
- rdh8b (retinol dehydrogenase 8b)
